hsa-miR-935
Homo sapiens, DIANA-TarBase v9

Targets supported by CLASH (5):
SHB, CKB, MTFMT, GNAI2, DHX8

Targets supported by Chimeric fragments (2):
DCP1A BCL2L1

Targets supported by HITS-CLIP (115):
RAB11FIP2, AIG1, CPEB4, FLOT1, FUS, TXNIP, GRM5, STXBP3, AP2M1, FUT9, LHFPL2, SENP2, RBM8A, CARNMT1, CDH8, CLTC, MAP4K4, RSBN1, DCLK1, NDRG3, HSPG2, ARL2-SNX15, ENSG00000272772, PPP6R3, DDX5,
RGS17, APH1A, THRA, TP53BP1, SESN3, SRGAP2, ADGRV1, HCFC2, EWSR1, GABARAPL2, VPS11, ATP2B1, POGK, RTF1, AKR1A1, ADGRB3, RPS6KA3, REPS2, DNAJC16, FZD4, TRIM9, STON2, CPPED1, SNX15, OSBPL6,
SSBP3, LARP4, USP45, INO80D, FRS2, SUMO2, NFIA, CPSF7, CHST9, MBTD1, SDCBP, CAPN15, NDFIP1, BIRC2, BDH2, G6PC2, ARF6, CADPS2, MIOS, GOLT1B, ZNF536, ANXA11, KIF1B, ZXDB, RPL35A,
KBTBD2, CNOT4, CBR1, PLXNA2, TXNDC16, PIGT, LUC7L3, SLC12A2, GOLPH3L, DYNC1I1, EDIL3, STAM, VDAC1, TNRC18, SKP1, SEMA6D, MAP1B, CAMKV, NLGN4Y, LRRC7, CD47, MYT1L, ABI2, SLC1A1, ARHGEF33,
PARP2, KPNA3, ETNK1, VAPA, IGBP1, RACK1, DST, ZNF608, MEF2C, PAFAH1B1, IL6ST, USP24, MBNL1, ATF7IP, GJA1

Targets supported by HITS-CLIP, PAR-CLIP (1):
HNRNPA2B1

Targets supported by PAR-CLIP (58):
RB1, G2E3, CHM, RBM27, WDR45B, UBA2, ZBTB34, NHLRC3, BUB3, RC3H2, MIER3, ZNF711, ABCC3, TMPO, CLDND1, PRKAB2, ARID1A, RBM39, PLEKHM3, CCND1, HSP90B1, SORBS1, IGF2BP1, LMNB1, PPP1CC,
RBBP7, DAG1, HSD17B10, WASF1, VEZT, SMU1, SCN2A, NFAT5, ABI1, USP46, PCF11, TECPR1, ZBTB41, GPBP1L1, SYNCRIP, G3BP1, BCL7A, PIP5K1A, PPP3R1, TRIM37, PPP2CB, KPNA2, MTPN, RBM25, ANP32E,
CEP55, IPO7, BAZ2A, PURB, ADM, EIF4G2, DEPDC1B, SRSF7

Targets supported by qCLASH (6):
C8orf33 HIC1 JUN LRP8 NAGA SSH1
